Griscelli syndrome type 1
Rattus norvegicus, Rat Genome Database disease ontology annotations

A Griscelli syndrome characterized by silvery gray sheen of the hair, hypopigmentation of the skin and neurological impairment without immunodeficiency that has material basis in mutations in the MYO5A gene on chromosome 15q21.2.

Identifier: DOID:0060832
Synonyms: Griscelli-Prunieras syndrome type 1; Griscelli-Pruniéras syndrome type 1; Griscelli syndrome, cutaneous and neurological type; Griscelli syndrome, cutaneous and neurologic type; Griscelli syndrome with neurological impairment; Griscelli syndrome with neurologic impairment
Parent terms: is a Griscelli syndrome
Evidence codes: ISO sequence orthology; ISS sequence or structural similarity

Genes annotated directly (1):
- Myo5a (myosin VA): ISO from CTD; ISO from OMIM; ISO from ClinVar PMID:17576681; 1 more
